Compound: PROROXAN
Species: Homo sapiens
Database: Probes & Drugs

Targets (10):
- ALDH1A1 (aldehyde dehydrogenase 1 family member A1): biochemical pActivity 6.95
- FFP: biochemical pActivity 4.2
- GAA (alpha glucosidase): biochemical pActivity 4.3
- HTT (huntingtin): biochemical pActivity 4.45
- KDM4E (lysine demethylase 4E): biochemical pActivity 4.75
- LMNA (lamin A/C): biochemical pActivity 5.45
- MAPT (microtubule associated protein tau): biochemical pActivity 5.35
- RORC (RAR related orphan receptor C): biochemical pActivity 5.15
- TAAR1 (trace amine associated receptor 1): cellular pActivity 6.26
- TGR: biochemical pActivity 7.0
